# histiocytosis-lymphadenopathy plus syndrome

Organism: Xenopus tropicalis
Source: Alliance of Genome Resources disease annotations
Evidence codes: IEA electronic annotation

A syndrome characterized by histiocytosis, hyperpigmentation, hypertrichosis, hepatosplenomegaly, heart anomalies, hearing loss, hypogonadism, and reduced height that has material basis in homozygous or compound heterozygous mutation in SLC29A3 on 10q22.1. This syndrome comprises features from 4 histiocytic disorders that were previously considered distinct: Faisalabad histiocytosis, sinus histiocytosis with massive lymphadenopathy, H syndrome, and pigmented hypertrichosis with insulin-dependent diabetes mellitus syndrome.

Associated genes (1):
- slc29a3 (solute carrier family 29 (equilibrative nucleoside transporter), member 3): implicated via orthology, IEA based on SLC29A3 (Hsa)

Identifier: DOID:0111278
Synonyms: Asrar Facharzt Haque Syndrome; Faisalabad histiocytosis; familial Rosai-Dorfman disease; histiocytosis and lymphadenopathy with or without cutaneous, cardiac, and/or endocrine features, joint contractures, and/or deafness; Histiocytosis with Joint Contractures and Sensorineural Deafness; HJCD
Parent terms: is a autosomal recessive disease; is a sensorineural hearing loss; is a syndrome; is a Sinus Histiocytosis; is a Contracture; is a Hoarseness
